GO term: purine-specific mismatch base pair DNA N-glycosylase activity
Species: Sus scrofa
Database: Gene Ontology annotations
Description: Catalysis of the removal of purines present in mismatches, especially opposite oxidized purines, by cleaving the N-C1' glycosidic bond between the target damaged DNA base and the deoxyribose sugar. The reaction releases a free base and leaves an apurinic (AP) site.
Identifier: GO:0000701
Parent terms: is a mismatch base pair DNA N-glycosylase activity
Aspect: molecular function
Evidence codes: IBA biological aspect of ancestor; IEA electronic annotation

Genes annotated directly (1):
- MUTYH (mutY DNA glycosylase): enables, IEA; IBA
